# PPIL6

Organism: Homo sapiens
Source: miEAA, NPInter mature

microRNAs (6):
- hsa-miR-211-3p
- hsa-miR-219a-5p
- hsa-miR-339-5p
- hsa-miR-433-3p
- hsa-miR-4782-5p
- hsa-miR-486-3p
